alexithymia
Homo sapiens, Harmonizome dataset DISEASES Text-mining Gene-Disease Association Evidence Scores

An agnosia that is a deficiency in understanding, processing, or describing emotions. (Human Disease Ontology, DOID_0060131)

Set type: disease
Association: gene-disease associations from automated text-mining of biomedical literature
Measurement: association by text-mining

Genes (44):
SRSF10, WNT10A, CAPS2, ANKK1, CRLF1, AVEN, GOLPH3, CMAS, KCNK9, SLC6A4, SPINT1, RD3, DCXR, DRD2, COMT, PEG10, AKAP13, CHRM2, LSS, NOVA2, NELFCD, TIE1, SLITRK1, RER1, RIN2,
MARS1, SLC17A5, ADO, CORT, HLA-DMA, SOS1, PTPN11, SLC5A8, SLC5A7, CRP, IL2RA, CD4, ERAS, IL4, S100B, FLNA, ITGAL, TNF, ABCG2
